Organism: Drosophila melanogaster
Source: Alliance of Genome Resources curated wild-type expression

Genes expressed here (2):
- gce (germ cell-expressed bHLH-PAS): (adult stage, in situ reporter) PMID:28522854
- Met (Methoprene-tolerant): (adult stage, in situ reporter) PMID:28522854

Structure: nodulus 1
Most dorsal nodulus.
Identifier: FBbt:00111052
Synonyms: NO I; NO1; nodulus layer 1; nodulus subcompartment 1; nodulus subunit I
Parent terms: is a nodulus
